Organism: Mus musculus
Source: Mouse Genome Informatics, Mammalian Phenotype annotations of single-gene genotypes

Genes whose perturbation gives this phenotype (9):
- Nos1 (nitric oxide synthase 1, neuronal): Nos1<tm1Plh>/Nos1<tm1Plh> PMID:10362674
- Arhgap25 (Rho GTPase activating protein 25): Arhgap25<tm1a(KOMP)Wtsi>/Arhgap25<tm1a(KOMP)Wtsi> PMID:27566826
- Adora2b (adenosine A2b receptor): Adora2b<tm1Kra>/Adora2b<tm1Kra> PMID:16823489
- Adam17 (a disintegrin and metallopeptidase domain 17): Adam17<tm1Imx>/Adam17<tm1Imx> PMID:21628404; Adam17<tm1Rain>/Adam17<tm1Rain> PMID:21628404
- Itgal (integrin alpha L): Itgal<tm1.1Mshi>/Itgal<tm1.1Mshi> PMID:20023213
- Sele (selectin, endothelial cell): Sele<tm2Hyn>/Sele<tm2Hyn> PMID:10500197
- Edil3 (EGF-like repeats and discoidin I-like domains 3): Edil3<tm1Tq>/Edil3<tm1Tq> PMID:19008446
- Nos3 (nitric oxide synthase 3, endothelial cell): Nos3<tm1Plh>/Nos3<tm1Plh> PMID:10362674
- Glg1 (golgi apparatus protein 1): Glg1<Gt(RST092)Byg>/Glg1<+> PMID:22939356

Phenotype: enhanced leukocyte tethering or rolling
enhancement of the transient adhesive interactions between leukocytes and endothelial cells lining blood vessels mediated primarily by selectins and which are typically the first step in cellular extravasation
Identifier: MP:0020333
Synonyms: enhanced leucocyte tethering or rolling
Parent terms: is a abnormal leukocyte tethering or rolling; is a increased cell adhesion; is a enhanced leukocyte migration
